Organism: Rattus norvegicus
Source: Rat Genome Database disease ontology annotations
Evidence codes: ISO sequence orthology

Genes annotated directly (1):
- Mast3 (microtubule associated serine/threonine kinase 3): ISO from OMIM; ISO from ClinVar PMID:25741868

Disease: developmental and epileptic encephalopathy 108
A developmental and epileptic encephalopathy characterized by onset of multiple types of seizures in the first 2 years of life that has material basis in heterozygous mutation in the MAST3 gene on chromosome 19p13.
Identifier: DOID:0070394
Synonyms: DEE108; early infantile epileptic encephalopathy 108
Parent terms: is a autosomal dominant disease; is a developmental and epileptic encephalopathy
